# NNF2

Organism: Saccharomyces cerevisiae
Source: YeastEnrichr library PPI Hubs BioGRID 2018
Set type: interaction partners of the named gene

Genes (83):
BLI1 SMC1 CSA1 GYP5 YAP1802 SCD5 HSK3 ISW1 KIN3 CDC3 MPS3 GTA1 SWC3 SIR4 HDA2 NDL1 COY1 NOP53 END3 NIP100 NOT3 FRT1 LNP1 INH1 SMC4
MDM1 NCA2 SPC24 VAM7 SPO21 YAF9 DIA4 EXO84 FMP27 MPT5 ETP1 PDS5 CCR4 SNX41 RPT5 SBP1 NKP2 SWI5 CIK1 RPC19 YTA6 SET2 NNF2 DAD2 VPS5
NUM1 SEC10 NUP82 DHH1 SAP185 CEP3 VAM6 DYN1 SRN2 KEL2 LAM4 LGE1 SPC25 BIK1 PAC1 CHM7 TUP1 ZIP1 GIM3 KAR3 BFR1 YET3 NUF2 HEK2 IVY1
TSC11 VPS20 NAB2 SLK19 SHE9 RPB8 SED5 RCF1
